Organism: Mus musculus
Source: Rat Genome Database disease ontology annotations
Evidence codes: IAGP association of genotype and phenotype; ISO sequence orthology

Genes annotated directly (3):
- Kif22 (kinesin family member 22): ISO from ClinVar PMID:22152677
- Rpl13 (ribosomal protein L13): ISO from ClinVar PMID:23956136
- Col2a1 (collagen, type II, alpha 1): IAGP from MouseDO

Further genes annotated to more specific terms (25):
- B3galt6 (UDP-Gal:betaGal beta 1,3-galactosyltransferase, polypeptide 6)
- Smarcal1 (SNF2 related chromatin remodeling ATPase like 1)
- Dym (dymeclin)
- Rmp64 (ribonuclease MRP subunit p64)
- Pisd (phosphatidylserine decarboxylase)
- Nans (N-acetylneuraminic acid synthase (sialic acid synthase))
- Rab33b (RAB33B, member RAS oncogene family)
- Ddr2 (discoidin domain receptor family, member 2)
- Ufsp2 (UFM1-specific peptidase 2)
- Mmp13 (matrix metallopeptidase 13)
- Pop1 (processing of precursor 1, ribonuclease P/MRP family, (S. cerevisiae))
- Ccn2 (cellular communication network factor 2)
- Ddrgk1 (DDRGK domain containing 1)
- Slc13a1 (solute carrier family 13 (sodium/sulfate symporters), member 1)
- Trpv4 (transient receptor potential cation channel, subfamily V, member 4)
- Aifm1 (apoptosis-inducing factor, mitochondrion-associated 1)
- Bgn (biglycan)
- Matn3 (matrilin 3)
- Papss2 (3'-phosphoadenosine 5'-phosphosulfate synthase 2)
- Rmrp (RNA component of mitochondrial RNAase P)
- Eri1 (exoribonuclease 1)
- Exoc6b (exocyst complex component 6B)
- Sik3 (SIK family kinase 3)
- Rspry1 (ring finger and SPRY domain containing 1)
- Tonsl (tonsoku-like, DNA repair protein)

Disease: spondyloepimetaphyseal dysplasia
An osteochondrodysplasia that results in abnormalities of bone growth located in vertebral column, located in epiphysis, located in metaphysis.
Identifier: DOID:0080027
Synonyms: SPONDYLO-EPI-(META)-PHYSEAL DYSPLASIA
Parent terms: is a spinal disease; is a osteochondrodysplasia
Child terms with annotated genes: spondyloepimetaphyseal dysplasia, Pakistani type (1); spondyloepimetaphyseal dysplasia, Li-Shao-Li type (1); Schimke immuno-osseous dysplasia (1); hyposulfatemia with skeletal dysplasia (1); spondyloepimetaphyseal dysplasia, Strudwick type (1); spondyloepimetaphyseal dysplasia, Missouri type (1); spondyloepimetaphyseal dysplasia, Genevieve-type (1); anauxetic dysplasia (3); Dyggve-Melchior-Clausen disease (2); metatropic dysplasia (1); X-linked spondyloepimetaphyseal dysplasia (2); spondylometaepiphyseal dysplasia, short limb-hand type (1); spondyloepimetaphyseal dysplasia with joint laxity (3); spondyloepimetaphyseal dysplasia, Sponastrime type (1); Liberfarb Syndrome (1); Spondyloepimetaphyseal Dysplasia, Krakow Type (1); SPONDYLOEPIMETAPHYSEAL DYSPLASIA, DI ROCCO TYPE (1); Spondyloepimetaphyseal Dysplasia, Guo-Campeau Type (1); Spondyloepimetaphyseal Dysplasia, Shohat Type (1); Spondyloepimetaphyseal Dysplasia, Isidor-Toutain Type (1); Spondyloepimetaphyseal Dysplasia, Borochowitz-Cormier-Daire Type (1); Spondyloepimetaphyseal Dysplasia, Faden-Alkuraya Type (1)
